Luft Disease
Homo sapiens, DisGeNET, all sources

UMLS: C0949496
Class: Disease or Syndrome

Score 0.3 or more (9):
IL1A IL1B IL6 MT-TW TNF VDAC1 RRM2B CAMKMT FDX2
